microRNA set: MDK
Species: Homo sapiens
Database: miEAA, miRTarBase mature

microRNAs (63):
hsa-miR-1207-5p hsa-miR-1229-3p hsa-miR-124-3p hsa-miR-1324 hsa-miR-1343-5p hsa-miR-17-5p hsa-miR-185-3p hsa-miR-3126-5p hsa-miR-3150a-3p hsa-miR-3151-5p hsa-miR-3166 hsa-miR-3175 hsa-miR-320a-3p hsa-miR-320b hsa-miR-320c hsa-miR-320d hsa-miR-3714 hsa-miR-4253 hsa-miR-4278 hsa-miR-4283 hsa-miR-4429 hsa-miR-4456 hsa-miR-4468 hsa-miR-4489 hsa-miR-4492
hsa-miR-4498 hsa-miR-4505 hsa-miR-4651 hsa-miR-4667-5p hsa-miR-4700-5p hsa-miR-4731-5p hsa-miR-4761-3p hsa-miR-4763-3p hsa-miR-5001-5p hsa-miR-541-3p hsa-miR-5787 hsa-miR-605-3p hsa-miR-608 hsa-miR-6132 hsa-miR-654-5p hsa-miR-6756-5p hsa-miR-6763-5p hsa-miR-6766-5p hsa-miR-6769a-5p hsa-miR-6769b-5p hsa-miR-6782-5p hsa-miR-6789-5p hsa-miR-6808-5p hsa-miR-6824-5p hsa-miR-6825-5p
hsa-miR-6836-5p hsa-miR-6862-5p hsa-miR-6873-5p hsa-miR-6875-5p hsa-miR-6893-5p hsa-miR-762 hsa-miR-7845-5p hsa-miR-8089 hsa-miR-9-3p hsa-miR-92a-2-5p hsa-miR-92b-3p hsa-miR-939-5p hsa-miR-940
